normal protein distribution along RNA polymerase II-transcribed genes during cellular response to oxidative stress
Schizosaccharomyces pombe, PomBase single-locus phenotype annotations

A cell phenotype observed in the vegetative growth phase of the life cycle in which the distribution of a protein localized to chromatin along the length of genes that can be transcribed by RNA polymerase II is normal (i.e. indistinguishable from wild type) during a cellular response to oxidative stress.

Identifier: FYPO:0007384
Synonyms: normal protein distribution across RNA polymerase II-transcribed genes during cellular response to oxidative stress; normal protein distribution along RNA polymerase II-regulated genes during cellular response to oxidative stress; normal protein distribution along RNA polymerase II-transcribed genes during cellular response to oxidative stress during vegetative growth; normal protein distribution in chromatin along RNA polymerase II-transcribed genes during cellular response to oxidative stress; normal protein localization to chromatin along RNA polymerase II-transcribed genes during cellular response to oxidative stress
Parent terms: is a normal protein distribution along RNA polymerase II-transcribed genes

Genes whose perturbation gives this phenotype (1):
- atf1 (Atf-CREB family transcription factor Atf1): atf1delta (deletion, Co-immunoprecipitation experiment) PMID:28652406
